# MP_SPLIT_XIPHOID_PROCESS

Organism: Mus musculus
Source: MSigDB 2026.2.Mm, Mammalian Phenotype Ontology

the appearance of an abnormal division of the caudal tip of the sternum

Members (17):
Tbx1, Irf6, Fgfr2, Tapt1, Chuk, Dvl3, Dppa4, Smarcad1, Bmp5, Gpc3, Col27a1, Sema3a, Nxn, Sh3pxd2a, Bmp4, Hoxc8, Crebbp

Exact source: MP:0004678
